Gene set: Abnormal T-helper 1 Physiology MP:0005465
Species: Mus musculus
Database: Enrichr library MGI Mammalian Phenotype Level 4 2024
Set type: genes associated with a phenotype
Resource: http://www.informatics.jax.org/

Genes (43):
Gadd45b, Map3k4, Gkn2, Mapk14, Il12b, Npy1r, Il6, Rag2, Nfatc2, Il18, Zbtb46, Mpz, Cd276, Nos2, Nme1-nme2, Il27ra, Cxcr2, Il18r1, Stat4, Flt3l, Gadd45g, Pou2af1, Cd44, Tlr9, Cd74,
Rgs16, Usp15, Rcan1, Cebpb, Tnfrsf21, Il20rb, Ptx3, Aire, Pdlim2, Ciita, Samsn1, Irf5, Trim27, Il21r, Mog, HLA-DMA, Cd247, Ahnak
